Organism: Homo sapiens
Source: Enrichr library Rummagene signatures
Set type: gene sets mined from supplementary tables of open-access papers
Resource: https://rummagene.com/

Labelled down (987):
APBB1IP, NREP, RTN1, GPR34, UTRN, AGBL4, CXCL10, TSPAN9, GNRH1, FHIT, TSBP1, JMJD1C, GRHL2, PTPRD, ISM1, TRAF5, RAB39A, FYN, PRDM11, TRMT61A, TMEM273, STPG2, NCOA1, CDK15, ADAMTSL3,
CDC42SE2, TMEM74, SYN3, FGF7, EYA4, TFEC, NOA1, DOCK1, SLC2A9, CD244, ARHGAP35, RAPGEF3, SLC5A11, ECT2L, DOCK4, REL, MB21D2, TRAT1, SLC35F3, CAMK2G, LPGAT1, TBX5, USP44, CD247, PLCB4,
RBM44, TOR1B, ROBO1, PTPRT, TSPAN12, ACACB, NFAM1, EBF1, NLGN1, PDE1C, LFNG, GDF7, CPEB3, ZNF347, RUBCNL, STARD8, CPQ, PLXNA4, BLK, MAP3K5, VEGFC, TMEM220, ADARB1, SNED1, ARHGAP9,
MARK1, HYDIN, GYPE, BICC1, P3H2, PRKCB, CLIC6, BAZ2B, SLC14A1, DLGAP2, LRCH3, ALDH5A1, ABI3, NEK6, SERINC5, SLCO2B1, ADAMTS19, SIPA1L3, TRPM2, SNX22, CDPF1, ADCY2, CELF2, STRBP, EDIL3,
TBXAS1, SYCP2, MARCHF1, ZNF324, SH3PXD2B, CUZD1, KCNE1, ACSL1, PRR5L, DPYSL3, ARHGAP17, H2BC13, PDZRN4, TGFBR3, PPM1E, ZNF513, KCNH8, MAP4K4, PBX1, CAMK1D, PFKFB4, ANK2, PDGFRB, FCRL2, GORASP1,
CCSER2, NTN1, OSBPL10, NCAM1, PCDH7, ACSS3, SMYD3, CRYBG1, RGL1, KIF26B, KANK2, FOXN3, MYOT, CXCR5, TENM4, PRCD, BTBD18, SMIM18, DCLK1, ZNF561, PROS1, ETV6, SHANK3, PLEKHG1, FAM131A,
ABCC9, RALGPS2, GNAO1, PIK3CD, IL27RA, NRBP2, KRT7, ST6GAL1, CHD7, PPP1R2, ULK1, FAM193A, ELMO1, PTPRE, BMPR1A, TMEM132D, CD83, MLLT3, INPP4B, INPP5A, ST3GAL6, NR4A3, ALOX5, MACF1, BACH2,
MS4A1, CHL1, ATP10B, JAK1, CATSPERB, GRB10, FCRL1, PDZRN3, LRRC4C, TBC1D25, NELL2, PLXDC1, PRKG1, AMPH, UST, ADAMTS1, GDA, DENND5A, CD4, LRP12, CMIP, ZNF208, FAM209B, SCCPDH, ZNF880,
ADARB2, FUT8, CCDC85A, SLFN12, PPARG, HS3ST4, FGD5, BOD1L1, JAKMIP2, CCDC191, NRG2, CRACR2B, ANKRD44, GNG7, ARG2, HACD4, PTK2, PACS1, CUEDC1, CDK5RAP2, AUTS2, DHRSX, RUFY1, CBFA2T2, MS4A6E,
RSPH9, PRAG1, JAZF1, FOXP1, KLHL2, TBC1D8, UBIAD1, SH3YL1, PRKCE, STX7, PCSK4, IDO2, ST8SIA1, SLC8A3, UVRAG, MBNL1, PIK3AP1, EEIG2, DNAH5, ATM, SCARF1, ANKIB1, DDX11, ZER1, TMPRSS5,
WWTR1, PLAGL1, VEGFD, ZNF729, CD163, ABR, RAB40C, CECR2, SH3BGR, ABCC6, ADAMTSL4, RIPOR2, TRMO, GPR157, SORL1, GRK3, ABHD15, PLA2R1, PGGHG, PAQR4, FAM227A, CYP2U1, SIK3, LCOR, FGD4,
ZFPM1, LRRC37A2, SMAP2, ADGRL2, SLCO5A1, SNORC, IL7R, EFNA5, CCBE1, EVA1C, CYTH1, ZNF562, MARCO, PARVA, HSPA12A, GAB1, GGT2P, DLL4, HIF3A, PITPNM2, HDAC9, TNS3, ELOVL5, BBX, CD3G,
NXN, CDCP1, OSBPL3, ITGA8, TDRD9, PCSK5, ERBB4, KDM2B, PTPRB, CIITA, GPLD1, SLC6A16, DLG5, NTM, LIPA, XKR9, ZNF318, NEDD9, GLCCI1, PRKN, ICOS, INPP5D, PCGF5, KIF1B, ZNF107,
DPP3, ING4, PRAM1, ZNF665, PPP2R2B, FOXO3, CDK14, SIGLECL1, GYPA, ESRRG, SEL1L3, GALNT17, RNF141, SESN1, GGTLC1, DDX60, TTN, SPATA6L, CTCF, ZNF804A, TTF1, SMAD3, ZEB2, TOGARAM2, CARD11,
B4GALT6, CD300E, RAMP3, IL11RA, SBF2, VASH1, FRY, CSF3R, MDFIC, LRIG3, CMTM8, NEXMIF, PKD2, HESX1, STAC, PRDM2, SIPA1L1, LARGE1, RPS6KL1, CHST11, BAIAP2, CLIP2, EFNB2, XKR6, CGNL1,
DSCAM, ZHX2, SMN2, IL18R1, TSHZ3, AKAP9, DTNA, ARHGAP32, SULF2, PPP1R2B, UBR2, SLC35D2, AIM2, PRKCH, LRRC37B, CFAP20DC, LRRC37A3, DSCAML1, ZDHHC14, FCRL5, KIF19, MACROD2, KDM4C, PRXL2B, GABBR1,
COQ4, SORBS3, B3GLCT, CAMK2D, TNRC6B, OLR1, PYGL, RERE, ARMCX4, PAN3, CPNE4, GYPB, PDE7A, PARD3B, USP25, MYO7B, PTPN3, RCAN2, CFAP299, KREMEN1, PM20D1, SCN9A, FMN2, SVIL, TMEM100,
LSAMP, PDE3A, GHR, CADM2, SETD2, CRPPA, MPP3, TRPV3, SULT2B1, CCND3, GPC6, MYO9A, DECR2, CCSER1, GATAD2B, ST6GALNAC5, ACSBG2, ZNF566, GGT3P, MPP7, MAPK10, PLCG1, ANO2, STAB1, HSF1,
ZDHHC15, ZNF91, OPCML, BRDT, SH3RF3, CAPS2, RNF32, KCNIP4, TBC1D5, PDE3B, PID1, FRAS1, SSBP2, KALRN, PRKAG2, NRXN1, SLC25A37, GPR137C, LAMA2, CSMD3, ROGDI, JAML, CDK13, FAM209A, AKAP13,
TMEM143, TRIM55, ZNF446, RPS6KA2, GRM8, PIK3IP1, FCRL3, BCL2A1, MAN1C1, GTF2IRD2B, IMMP2L, SPIB, LRRC37A, CSF2RA, EPN2, PRDM16, LRRK2, ARHGAP26, SPIDR, CYP46A1, KHDRBS2, JUP, PRDM8, BPTF, HERC1,
TLR1, KCNJ6, MCF2L, ARHGAP4, ROBO2, GPM6B, LMO2, CHD2, MBP, MICAL3, HNRNPA1, AFF3, UGT8, CTNNA2, CHPT1, PPP1R2P1, FAM186A, CACNA1D, NOSTRIN, ANTXR1, ARAP2, INSR, MALRD1, B3GAT2, FILIP1,
SHROOM3, NLRC4, ADAP1, TGM1, ITPRIPL1, GTF2IRD2, PLEKHH1, SEPTIN6, SGPP1, PNISR, SHC4, SPINT1, GRB2, DPYD, CCDC91, ZFPM2, MYRIP, XKR4, PELI2, IBA57, CR1, POLD3, B4GALNT3, MED13L, DENND5B,
PCGF3, PHLPP1, HNRNPA1L3, LPP, PAQR6, COL24A1, PGAP3, SESN3, BAHCC1, RARRES1, RAPGEF1, ACER2, PRKCA, GNA14, POLI, ADCY4, ZNF366, MNS1, UNC5C, MAML3, TRAF3, CYP3A5, CCDC149, SMOC1, SPI1,
TNXB, ARL11, SSH2, SGIP1, ZNF780B, CUX1, WDFY4, TNRC6C, MID2, ANKRD26, SMAD9, RADIL, ARHGAP15, SLCO2A1, KAT6A, LAMA3, CA1, PARP8, GNG2, FNBP1, STK32B, TTYH3, ADCY9, SUGP1, BABAM2,
NALCN, ARID1B, IL1R2, PNPLA7, COBL, PTGIS, RNF144B, HEPHL1, TRIM9, ATAD2B, SESTD1, GRAMD1B, ADGRL3, TCF4, CACNA1C, ARL15, LIN28B, BDH2, UBE2E1, PRDM6, ADCY1, RUNDC3B, P2RY6, BTBD9, LPAR2,
LDLRAD3, MKRN3, COL5A1, BPHL, CDH13, HNRNPA1L2, ST18, MTARC2, GLG1, CNTN4, STXBP5L, CSGALNACT1, RNPC3, ANK3, TCF7L1, ADGRB3, RNF216, TMEM38A, RAI1, SPEF2, EPS15, HDAC4, TMEM131L, OGA, HIVEP2,
MS4A6A, IQSEC2, VPS13B, LTBP2, MYOM1, KCTD12, AZIN2, DACH2, PRKAR2B, ARHGAP6, CNNM2, TRIM68, CNR1, ERG, TENM2, TIGIT, TGFBR1, DLC1, RGS7, USH2A, VAV3, TNFRSF18, RNF207, SPRED1, GPM6A,
SGMS2, MYLK4, SNX25, EBF4, CEMIP2, UCN, CHST9, ZNF324B, CD84, ZBTB20, ARHGAP33, PLPP3, ALDH7A1, EVL, D2HGDH, NRG3, INTU, PTGDR, CYYR1, CDC14A, EDC4, PREX2, ENO3, PC, PIGV,
LNX1, MARCHF8, CFAP58, CALN1, GSAP, LAG3, NID1, DOK5, CPPED1, SLC8A1, CRISPLD2, DRP2, GALNTL6, SLC24A3, ZNF385B, CRACD, ABCA2, MGAT4C, AOAH, TET2, CD72, BCORL1, DTHD1, TTC39C, RIMS2,
MAPRE2, CD22, CYRIA, MYH3, DISC1, SMAD6, ETS1, SMARCD3, BAIAP3, DDX11L8, CUBN, MMP23B, RRAS2, SHTN1, PATJ, SOX30, RIPK2, PLD5, NIBAN3, AFAP1L1, PHF13, MGAM, LRP11, ASAP1, MPEG1,
GGT1, CASP6, ABI1, ZNF483, GLYCTK, ZNF266, CADPS, NKD1, RFX3, SLC25A25, PLCB1, SAMD12, L3MBTL4, ERC2, PPARGC1A, NR3C2, ITGA5, GP6, TMOD2, SLC13A4, TRIM36, RICTOR, SEMA6C, PNPLA1, FAP,
TMEM163, WWOX, PRRX1, DIP2C, TNFSF8, SVEP1, MPHOSPH8, MAML2, RAB11FIP1, LRP1, DDX20, PRKCQ, SAXO2, CDON, SHE, APOBR, CCDC141, ARHGAP31, ITPR2, MGAT5, PIP5K1B, ERP27, SORBS1, ACAP2, GABBR2,
SYT17, CHN1, SPTBN5, RHEBL1, NIN, ATRX, PDE4A, BTNL9, FCHSD2, CBLB, CLEC1A, GGTLC3, TAFA1, ARID5B, CACNB4, RABGAP1L, DDX12P, SLFN12L, SPATA21, PEBP4, SLC25A29, ZC4H2, DUS3L, RIMS1, CCR7,
PLEKHA5, TCF7, MPDZ, PDE7B, MAFB, ABTB3, ZBTB16, SLIT3, NRIP2, FES, ZCCHC7, IQCN, LAMB1, CACNA1E, ID2, DNMBP, TSPAN33, SARM1, WDFY3, ARRDC2, CCDC148, TANGO6, ZFP30, PCDH17, MATK,
PTPN20, AXDND1, RAB20, CNTN6, FBXL20, VIPR1, HS3ST3B1, DOCK9, MCOLN2, SETX, SPACA6, LAMP3, BNIPL, KCNT2, CRAMP1, SLC9A7, TRIO, FGF14, HHIP, MILR1, ENO2, SLC66A1, DENND4A, FBXO32, PDCD2L,
VEPH1, CALCOCO1, TMEM150A, STAT5B, ANGPT1, ZNF521, CR1L, PIKFYVE, ARRDC5, RASSF3, IZUMO4, NOMO2, NOMO3, STOX2, PLXDC2, TENM3, AEBP1, TNXA, ATP9B, HYAL2, BANK1, IGF1R, BCL2, RBM47, EDA,
TEF, KDELR3, TGFBI, EPHA6, LDB2, MTSS1, ADAMTS2, NCF2, ST6GALNAC3, OFD1, ZNF516, KMO, NRXN3, EVC2, RNF150, NHS, SATB2, SSH3, THBS2, GSTM2, LHX4, ANKFN1, PRR16, TRAPPC9, ZNF99,
NOMO1, NCMAP, FBXO2, STAP1, ADD2, AGRN, APBB1, PON2, TMTC1, FLRT2, UBE2E2, ANKRD11, NEGR1, FLVCR2, FLT1, TMEM255B, LTBP1, AKT3, ZNF160, LEKR1, DENND2B, SREBF2, UBXN7, ARHGEF39, FAT4,
ZNF831, TTC22, L3MBTL3, LRMDA, TEX14, TMEM117, FRMPD3, DACH1, MAPT, ZFAND3, SIGLEC24P, USP34, PLEKHS1, CCDC157, SGCD, RPGRIP1, SIGLEC1, SMN1, NIBAN1, ZBTB14, TPK1, MAP4K2, DENND2A, HRH2, FIGN,
ARHGAP22, SNX9, THEMIS, KLHL25, DOCK2, IL1R1, CD7, DIXDC1, ARHGAP24, GGTLC2, ZNF780A, SCNN1A

Gene set: PMC7924267-media-20.xlsx-down 4-Feature
Study: PMC7924267
